Organism: Danio rerio
Source: FishEnrichr library GO Molecular Function 2018
Set type: genes annotated to a Gene Ontology molecular function

Genes (89):
- atp6v0cb (ATPase H+ transporting V0 subunit cb)
- cacna1aa (calcium voltage-gated channel subunit alpha1 Aa)
- cacna1ab (calcium voltage-gated channel subunit alpha1 Ab)
- cacna1ba (calcium voltage-gated channel subunit alpha1 Ba)
- cacna1bb (calcium voltage-gated channel subunit alpha1 Bb)
- cacna1c (calcium voltage-gated channel subunit alpha1 C)
- cacna1da (calcium voltage-gated channel subunit alpha1 Da)
- cacna1db (calcium voltage-gated channel subunit alpha1 Db)
- cacna1eb (calcium voltage-gated channel subunit alpha1 Eb)
- cacna1fa (calcium voltage-gated channel subunit alpha1 Fa)
- cacna1fb (calcium voltage-gated channel subunit alpha1 Fb)
- cacna1g (calcium voltage-gated channel subunit alpha1 G)
- cacna1ha (calcium voltage-gated channel subunit alpha1 Ha)
- cacna1hb (calcium voltage-gated channel subunit alpha1 Hb)
- cacna1ia (calcium voltage-gated channel subunit alpha1 Ia)
- cacna1sa (calcium voltage-gated channel subunit alpha1 Sa)
- cacna1sb (calcium voltage-gated channel subunit alpha1 Sb)
- cacnb1 (calcium voltage-gated channel auxiliary subunit beta 1)
- cacnb4b (calcium voltage-gated channel auxiliary subunit beta 4b)
- cacng2a (calcium voltage-gated channel auxiliary subunit gamma 2a)
- cacng2b (calcium voltage-gated channel auxiliary subunit gamma 2b)
- cacng3a (calcium voltage-gated channel auxiliary subunit gamma 3a)
- cacng3b (calcium voltage-gated channel auxiliary subunit gamma 3b)
- cacng4a (calcium voltage-gated channel auxiliary subunit gamma 4a)
- cacng4b (calcium voltage-gated channel auxiliary subunit gamma 4b)
- cacng5a (calcium voltage-gated channel auxiliary subunit gamma 5a)
- cacng5b (calcium voltage-gated channel auxiliary subunit gamma 5b)
- cacng7a (calcium voltage-gated channel auxiliary subunit gamma 7a)
- cacng7b (calcium voltage-gated channel auxiliary subunit gamma 7b)
- cacng8a (calcium voltage-gated channel auxiliary subunit gamma 8a)
- cacng8b (calcium voltage-gated channel auxiliary subunit gamma 8b)
- cngk (cyclic nucleotide-gated potassium channel)
- hvcn1 (hydrogen voltage gated channel 1)
- kcna1a (potassium voltage-gated channel subfamily A member 1a)
- kcna1b (potassium voltage-gated channel subfamily A member 1b)
- kcna2b (potassium voltage-gated channel subfamily A member 2b)
- kcna3a (potassium voltage-gated channel subfamily A member 3a)
- kcna4 (potassium voltage-gated channel subfamily A member 4)
- kcna6a (potassium voltage-gated channel subfamily A member 6a)
- kcna7 (potassium voltage-gated channel subfamily A member 7)
- kcnb1 (potassium voltage-gated channel subfamily B member 1)
- kcnb2a (potassium voltage-gated channel subfamily B member 2a)
- kcnc1a (potassium voltage-gated channel subfamily C member 1a)
- kcnc1b (potassium voltage-gated channel subfamily C member 1b)
- kcnc2 (potassium voltage-gated channel subfamily C member 2)
- kcnc3a (potassium voltage-gated channel subfamily C member 3a)
- kcnc4 (potpotassium voltage-gated channel subfamily C member 4)
- kcnd1 (potassium voltage-gated channel subfamily D member 1)
- kcnd2 (potassium voltage-gated channel subfamily D member 2)
- kcnd3 (potassium voltage-gated channel subfamily D member 3)
- kcnf1a (potassium voltage-gated channel, subfamily F, member 1a)
- kcnf1b (potassium voltage-gated channel modifier subfamily F member 1b)
- kcng1 (potassium voltage-gated channel modifier subfamily G member 1)
- kcng2 (potassium voltage-gated channel modifier subfamily G member 2)
- kcng3 (potassium voltage-gated channel modifier subfamily G member 3)
- kcng4a (potassium voltage-gated channel modifier subfamily G member 4a)
- kcng4b (potassium voltage-gated channel modifier subfamily G member 4b)
- kcnh1a (potassium voltage-gated channel subfamily H member 1a)
- kcnh1b (potassium voltage-gated channel subfamily H member 1b)
- kcnh2a (potassium voltage-gated channel subfamily H member 2a)
- kcnh3 (potassium voltage-gated channel subfamily H member 3)
- kcnh4a (potassium voltage-gated channel subfamily H member 4a)
- kcnh4b (potassium voltage-gated channel subfamily H member 4b)
- kcnh5a (potassium voltage-gated channel subfamily H member 5a)
- kcnh5b (potassium voltage-gated channel subfamily H member 5b)
- kcnh6a (potassium voltage-gated channel subfamily H member 6a)
- kcnh6b (potassium voltage-gated channel subfamily H member 6b)
- kcnh7a (potassium voltage-gated channel subfamily H member 7a)
- kcnh8 (potassium voltage-gated channel subfamily H member 8)
- kcnq1.1 (potassium voltage-gated channel subfamily Q member 1, tandem duplicate 1)
- kcnq1.2 (potassium voltage-gated channel, KQT-like subfamily, member 1.2)
- kcnq2a (potassium voltage-gated channel subfamily Q member 2a)
- kcnq3 (potassium voltage-gated channel subfamily Q member 3)
- kcnq5a (potassium voltage-gated channel subfamily Q member 5a)
- kcnq5b (potassium voltage-gated channel subfamily Q member 5b)
- kcns3a (potassium voltage-gated channel modifier subfamily S member 3a)
- kcns3b (potassium voltage-gated channel modifier subfamily S member 3b)
- kcnv2a (potassium voltage-gated channel modifier subfamily V member 2a)
- kcnv2b (potassium voltage-gated channel modifier subfamily V member 2b)
- LOC100536252 (shaker-related potassium channel tsha2)
- LOC100537815 (potassium voltage-gated channel subfamily A member 2)
- si:ch73-334d15
- si:dkey-192j17
- si:dkey-201i6
- si:dkey-43k4
- si:rp71-39b20
- tmc2a (transmembrane channel-like 2a)
- tmc2b (transmembrane channel-like 2b)
- tpcn2 (two pore segment channel 2)

Gene set: voltage-gated cation channel activity (GO:0022843)
